Organism: Homo sapiens
Source: Enrichr library PheWeb 2019
Set type: genes mapped to variants associated with a trait
Resource: http://pheweb.sph.umich.edu/

Genes (13):
ATP13A3, CAPZB, RP11-362K2.2, AL033381.1, MAGI2, NUCLEOLIN, CCSER1, ST8SIA1, KIF26B, SLC2A9, CDH13, NRXN1, LINC02694

Gene list: Viral Enteritis
